# interleukin-1 type I receptor antagonist activity

Organism: Macaca mulatta
Source: Gene Ontology annotations
Aspect: molecular function
Evidence codes: IEA electronic annotation

Blocks the binding of interleukin-1 to interleukin-1 type I receptors.

Genes annotated directly (1):
- IL1RN (interleukin 1 receptor antagonist): enables, IEA

Identifier: GO:0045352
Synonyms: IL-1ra type I
Parent terms: is a interleukin-1 receptor antagonist activity
